COPI vesicle coat
Homo sapiens, Harmonizome dataset GO Cellular Component Annotations 2023

One of two multimeric complexes that forms a membrane vesicle coat. The mammalian COPI subunits are called alpha-, beta-, beta'-, gamma-, delta-, epsilon- and zeta-COP. Vesicles with COPI coats are found associated with Golgi membranes at steady state. (Gene Ontology, GO_0030126)

Link: http://amigo.geneontology.org/amigo/term/GO:0030126
Set type: cellular component
Association: gene-cellular component associations from curated gene annotations
Measurement: association by literature curation

Genes (13):
- ARCN1 (archain 1 coat protein complex I subunit delta)
- CCL13 (C-C motif chemokine ligand 13)
- COPA (coat protein complex I subunit alpha)
- COPB1 (coat protein complex I subunit beta 1)
- COPB2 (coat protein complex I subunit beta 2)
- COPE (coat protein complex I subunit epsilon)
- COPG1 (coat protein complex I subunit gamma 1)
- COPG2 (coat protein complex I subunit gamma 2)
- COPZ1 (coat protein complex I subunit zeta 1)
- COPZ2 (coat protein complex I subunit zeta 2)
- DIPK2A (divergent protein kinase domain 2A)
- TMED3 (transmembrane p24 trafficking protein 3)
- TMED7 (transmembrane p24 trafficking protein 7)
